Organism: Candida tropicalis MYA-3404
Source: Gene Ontology annotations
Aspect: cellular component
Evidence codes: IEA electronic annotation

Genes annotated directly (1):
- EAF7 (Eaf7p): part of, IEA

Further genes annotated to more specific terms (11):
- EAF6 (Eaf6p)
- ACT1 (actin)
- SWC4 (Swc4p)
- CTRG_02827 (uncharacterized protein)
- VID21 (Vid21p)
- ARP4 (Arp4p)
- ESA1
- YAF9 (Yaf9p)
- EAF3 (Eaf3p)
- EPL1 (Epl1p)
- NBN1

GO term: H4/H2A histone acetyltransferase complex
A multisubunit complex that catalyzes the acetylation of histones H4 and H2A.
Identifier: GO:0043189
Synonyms: H4/H2A HAT complex
Parent terms: is a H4 histone acetyltransferase complex
Child terms with annotated genes: NuA4 histone acetyltransferase complex (12)
